Organism: Xenopus tropicalis
Source: Alliance of Genome Resources disease annotations
Evidence codes: IEA electronic annotation

Associated genes (2):
- ryr1 (ryanodine receptor 1 (skeletal)): implicated via orthology, IEA based on Ryr1 (Mmu), unc-68 (Cel); IEA based on RYR1 (Hsa)
- ryr3 (ryanodine receptor 3): implicated via orthology, IEA based on unc-68 (Cel)

Disease: congenital myopathy 1A
A congenital myopathy that is characterized by muscle weakness primarily affecting the proximal muscles of the lower limbs beginning in infancy or early childhood, although later onset of symptoms has been reported and that has material basis in heterozygous mutation in the ryanodine receptor-1 gene (RYR1) on chromosome 19q13. Heterozygous mutation in the RYR1 gene also causes susceptibility to malignant hyperthermia-1 (MHS1), patients with CMYP1A are at risk for MHS. Biallelic mutations in the RYR1 gene cause autosomal recessive CMYP1B, which shows overlapping features, but is typically more severe.
Identifier: DOID:3529
Synonyms: autosomal dominant congenital myopathy 1A; CCD; CCO; central core disease; central core disease of muscle; central core diseases
Parent terms: is a autosomal dominant disease; is a autosomal recessive disease; is a congenital myopathy
